Organism: Homo sapiens
Source: Human Reference Atlas ASCT+B tables
Organ: allen brain
References: Bakken, Trygve E et al. 2021. “Comparative Cellular Analysis of Motor Cortex in Human, Marmoset and Mouse.” Nature 598 (7879): 111–19. https://doi.org/10.1038/s41586-021-03465-8.; https://doi.org/10.1038/s41586-021-03465-8

Gene markers (2):
LOC105376457, OR51E2

Cell type: Exc L3-5 FEZF2 ASGR2, allen brain
Located in: Primary motor cortex
